# torsion dystonia 6

Organism: Drosophila melanogaster
Source: Alliance of Genome Resources disease annotations
Evidence codes: IEA electronic annotation

A generalized dystonia that is characterized by early-onset generalised dystonia typically involing the craniocervical region with spasmodic dysphonia that has material basis in autosomal dominant inheritance of heterozygous mutation in the THAP domain containing 1 gene (THAP1) on chromosome 8p11.

Associated genes (1):
- CG14135 (uncharacterized protein): implicated via orthology, IEA based on THAP1 (Hsa), Thap1 (Mmu)

Identifier: DOID:0090039
Synonyms: DYT6; THAP1-RELATED DISORDER; Torsion dystonia adult onset mixed type
Parent terms: is a autosomal dominant disease; is a Dystonia Musculorum Deformans
